Organism: Mus musculus
Source: ChIP-Atlas target genes
Method: ChIP-seq peaks within 1 kb of the transcription start site, averaged over public experiments; at most 1,000 genes are listed

Genes ranked by mean peak score (1000):
Mrpl48, Atxn7l3b, Ube2i, Szrd1, Thrap3, Rpgrip1l, Fto, Prpf39, Armh3, Tcea1, Pex7, Rbm25, Srebf1, Myl4, Cdc27, Ube2l3, Cwc22, Mff, Atp6v1g1, Wdr41, Zkscan8, Polr2m, Klhl9, Taf8, Ric8b,
Ammecr1l, Dis3l, Atg4c, Vcp, Cibar1, Pcbp2, Psma3, Elavl1, Psmd14, Eif4h, Sem1, Sdhaf2, Cpsf7, Smarce1, Hectd1, Prpf8, Dhx15, Copb1, Rab2a, Hdhd2, 1110004F10Rik, Orc4, Mkln1, Mbd5, Clk3,
Wbp11, BC049715, Atp5mc2, Mrpl58, Dhx30, Hnrnpm, Psph, Cct6a, Mmadhc, Arglu1, Tnrc6a, Pnn, Nsfl1c, Rbm39, Nup214, Endov, Ptpmt1, Usp40, Rdh14, Calr3, 1700030K09Rik, Trappc2b, Eif2s2, Ccdc117, Rnls,
Zfp746, Cnbp, Pdcd6ip, Snx4, Nek9, Snrpb, Pom121, Oxsm, Ngly1, Leng8, Rps23, Slc25a36, Narf, Ccar1, Tcp1, Mrpl18, Kat6a, Mrpl3, Cul1, Nrde2, Prdm5, Scamp2, Marchf5, Cpeb3, Rab7,
Rft1, Cers2, Anxa9, Eif3e, Zfp606, Wac, Srp54c, Srp54b, Arl2bp, Prcc, Chtop, Sec13, Lman2, Pafah1b1, Mybbp1a, Ranbp2, Mtpn, Setd2, Rbm6, Fbxw5, C8g, Tomm20, Lemd2, Psma2, Mrpl32,
Fip1l1, Selenot, Dtwd2, Mdm4, Rbbp6, Cul5, Rpl22l1, Vps51, Sf3b4, Aven, Hsd17b12, Med15, Jagn1, Fam98b, Ccdc90b, Smndc1, Dnttip1, Nacc1, Mtdh, Zfp319, Usb1, Tia1, Rnf14, Zc3h12c, Phrf1,
Setd5, Thap3, Atp5f1b, Zfp868, Dcaf5, Slc25a46, Anapc4, Zfp639, Cfl2, Zc3h18, Pskh1, Psmc6, Tarbp2, Ythdf2, Nae1, Extl3, Ca7, Tent2, Slf1, 2210408I21Rik, Socs6, Rpl19, Pank3, Zcrb1, Pphln1,
Rcn2, Zfp326, Vdac1, Recql4, Rabl6, Pcid2, Lrrc14, Cul4a, Usp47, Rfesd, Hmgxb4, Dido1, Snrpd1, Rab18, Smarcb1, Prdm15, Naa38, Ints14, Cyb5d1, Snw1, Gsk3a, Atp9b, Atad2b, Srp54a, Eif4g2,
Fam133b, Tlk2, Smarcad1, Upf3a, Smg1, Rnf103, Eef1a1, Slc72a1, Itgb1, Strn4, Fkrp, Clcc1, Rbm12b2, Mthfd2l, Smu1, Anapc10, Abce1, Zkscan17, Ythdf3, Zscan25, Srsf6, Rnf215, Eif3a, Fam168a, Zfp105,
Cox7c, Upf1, U2af1, Ambra1, Evi5, Dele1, Cbr4, Opa1, Kdelr1, Rbm33, Agbl3, Tctn1, Hjurp, A730008H23Rik, Zfx, Mrps28, Rac1, Rps29, Lsm6, Rhbdd3, Ewsr1, Zfp866, Usp14, Luc7l, Ktn1,
Fbxw11, Cox6c, Ankrd52, Zfp592, Phf7, Bub3, Bap1, Cox5a, Brd7, Mob4, Dgcr8, Kcmf1, Zyg11b, Nup153, Rab11b, Rpl14, Rexo1, Elp1, Abitram, Zfp422, Ubr3, Rab24, Prelid1, Tbc1d9b, Psmb7,
Nudt19, Pigq, Kdm3b, Hnrnph1, Tmed10, Zdhhc1, Utp11, Etaa1, Zfyve9, Zfp607b, Tmem248, Map3k10, Hdac4, Usp10, Trrap, Rnf10, Hnrnpul1, Dennd4c, Srsf4, Naa30, Hsf1, Bop1, Tial1, Rbm17, Dnlz,
Ndel1, Nploc4, Commd3, Sf3a1, Ccdc157, Oxa1l, Cct2, Kansl3, Hint1, Med16, Ice2, Cox8a, Rbm22, Cnih1, Rps27a, Rmi1, Hnrnpk, Clhc1, Ckap5, Sfpq, Naa25, Dars1, Zfp638, Rps21, Rptor,
Cbfa2t2, Zfp386, Rsrc1, Pkd1, Drg1, Zup1, Vps4a, Senp6, Stx16, Ndfip1, Stx17, Stk16, Glb1l, Zfp12, C87436, Zmynd11, Snrpe, Rps27l, Oxnad1, Mapk8ip3, Dph3, Atxn1l, Aen, Odf2l, Fis1,
Rplp1, Atp11b, Ssr3, Dstyk, Tsr3, Trit1, Gnptg, Hnrnpa0, Arfgap2, U2surp, Usp24, Tcf12, Ntmt1, Herpud2, Cc2d1b, Glo1, Rnf8, Nrf1, Tspan3, Sfswap, Eral1, Rc3h1, Polr3e, Gmps, Ddx23,
Tmem43, Kpna2, Chchd4, Pdcd7, Pkd2, Gnl2, Rplp0, Ahctf1, Tnpo1, Zfp507, Rragc, Mtpap, Fbxw4, Elp6, Usp19, Clint1, Stk3, Uqcrh, Psmd12, Lrrc41, Arcn1, Exoc2, Ube2d3, Snx17, Lrrc58,
Eif2b4, Zfp26, Tada1, Rbm12b1, Rhot1, Mcl1, Ipo7, Fam53a, Crppa, Trim44, Slc10a7, Rbmxl1, Qtrt2, Gm5617, Ccdc191, Senp5, Ifngr1, Zfp280b, Fbxl17, Hspa9, Fam76b, Cep57, Actr5, Zfp963, Hps5,
Gtf2h1, Foxj2, Tfdp1, Slain2, Galk2, Cops2, Kdm1a, Ccnl2, Nup42, Nup50, Ltbr, Ddx1, Rpl27a, Gosr2, Topbp1, Kat7, Vps37a, Grk6, Cnot7, Bpnt2, Rab5a, Anp32b, Naa20, Axin1, Ttll4,
Naa15, Gtpbp8, Def8, Vma12, Poldip2, Mocs1, Ccdc34, Zfp637, Zbtb8os, Rbbp4, Ndufa8, Morn5, Ilkap, Rpl22, Dus3l, 2300009A05Rik, Trim39, Snx19, Kdm4d, Cwc15, Cox14, Zfp74, Pgs1, Pbrm1, Hexim2,
Gtf3c3, Txnl1, Tdg, Ssb, Slc11a2, 4930453N24Rik, Rab11fip2, Zc3h11a, Zbed6, Sf3b1, Pink1, Maml1, Gosr1, Tm2d1, Smap1, Rnmt, Pnpla8, Ogfr, Mims1, Zdhhc17, Ubap2l, Srrm1, Fdx1, Ltap1, Sephs2,
Top2b, Frs2, Actr8, Trmo, Sqstm1, Rpl18a, Pds5a, Galnt11, Uqcrfs1, Ttc7b, Rwdd1, Kpna4, Smad5, Rai1, Nucleolin, Kpna6, Cpsf6, Cep120, Cdkn2c, Trim26, Ndufv2, Cep250, Cdc45, Tab2, Smo,
Rsl1d1, Dnaja2, Asmt, Rbis, Ddrgk1, Ssrp1, Vps54, Pja2, Mga, Tmem245, Prrc2c, Pak2, Cdk1, Mrps15, Map2k2, Cstf1, Aurka, Napa, Ago2, Zfp523, Rad54l2, Poglut3, Ei24, Zfp143, Spink10,
Smim7, Paip1, Fbxo38, Bag3, Ticrr, Mrpl42, Gspt1, Golga1, Ddx59, 0610030E20Rik, Pan3, Letm1, Fam32a, Ap1m1, Nckap1, Katnal1, Crebzf, Arl10, Tax1bp1, Itch, Uckl1, Uba2, Ctbp1, Clcn7, Uri1,
Skp1, Prpf4, Ppp2ca, Eif3b, Cdc26, Api5, Zfp62, Smc5, Rab28, Ubxn8, Snapc2, Sgo1, Magoh, Guf1, Spart, Prorp, Rwdd2b, Ptp4a2, Nfxl1, Psmd1, Kif5b, Arl5a, Smim13, Rfx7, Rab30,
Napepld, Ddx21, Tmem17, Ptpn9, Gorasp2, Pdia6, Mbd3, Malsu1, Gm33989, Ndufab1, Ext2, Rab22a, Map2k4, Lysmd4, Lrrc47, Hspe1, Hspd1, Chmp4b, Borcs7, Wiz, Zfp334, Npm1, Nolc1, Ctps1, Caprin1,
Tbca, Swsap1, Pcnp, Nsmce3, Zwint, Zc3h14, Pomt2, Ift81, Gstz1, Eri3, Dnm1l, Rtf1, Pggt1b, Lrrc59, Cnot11, Atp5mc3, Larp1, AW549877, Vps36, Taok1, Phlpp2, Clk4, BC049762, Ahcyl1, Zfp445,
Ythdc1, Srp19, Dicer1, Psmd7, Nufip2, Atp5mg, Rnf146, Lrfn4, Rfc4, Rcn1, Gpat4, Cdv3, Ankle2, Aatf, Zfand5, Manbal, Btf3, Bnip2, Sec61a2, Lamb2, Clk1, Ccdc50, Tada3, Map3k2, Arpc4,
Zfp398, Urgcp, Scyl1, Pgp, Ehmt1, Dph6, Rnaseh2c, Ppp1ca, Mlf2, Hipk3, Tmed2, Rp9, Pura, Kazald1, Pdhb, Amn1, Zfp655, Zbtb45, Wapl, Unc50, Smim10l1, Hddc2, Fcho2, Coa5, Snrnp70,
Samm50, Acbd5, Psma1, Uqcrc2, Psmd3, Gbe1, Eif3m, Trim41, Otub1, Fnbp4, Fam174a, Psmd6, Dennd6a, Slc35d1, Khsrp, Cndp2, Ube2r2, Nr4a2, Mzt1, Hsp90aa1, Gmfb, Elk4, Bora, Clasp2, Sin3b,
Kdm4b, Hnrnpab, Galnt7, Zdhhc20, Xrn2, Ube3a, Sltm, Rab12, Ppp2r5d, Lin7c, Gpd2, Flywch1, Cep63, Ankrd11, Anapc13, Rtcb, Psma6, Ddb1, Ppp5c, Pafah1b2, Ndufa10, Cnot4, Abl1, Snai1, Rnf169,
Scmh1, Rbsn, Fbxl3, Eef1akmt2, Csnk1d, Camsap2, Tbc1d20, Oaz1, Cdk4, Ankrd40, Tmem70, Slc25a51, Pycr2, Nsmaf, Kmt2b, Phykpl, Atrx, Akt1, Snrpd3, N4bp2, Gucd1, Gtf2ird2, Cmc2, Cenpn, Arih2,
Reep3, Pttg1ip, Get4, Zfp1, Dnajc1, Zfp451, Rbm12, Hexim1, Cpne1, Cd81, Ccnj, Actr1a, Abr, Xpo6, Uhmk1, Ube2n, Stx18, Sharpin, Prrc2b, Maf1, Enox2, Nsmce4a, Lig3, Casd1, Saysd1,
Pdcd6, Nono, Nf2, Grsf1, Cnot1, Atf4, Mia2, Lims1, Klhl22, Gtpbp4, Washc3, Rnf7, Cdk9, Zkscan3, Shprh, Pdss2, Cops4, Hapstr1, Tasor, Eif4g1, Simc1, Pgam5, Erap1, Capn15, Atad1,
Arl14ep, Zfp688, Nob1, Gas2l1, Eif4b, Snrpa1, Map4k5, Macroh2a1, Ints8, Dis3l2, Clta, Clip1, Atl1, Srsf1, Micos10, Iqcb1, Eaf2, Crtap, Zc3h4, Sugct, Pebp1, Nenf, Mplkip, Pym1, Parva,
Ift57, Uimc1, Plxna1, Morc2a, Mettl16, Eid2, Dock7, Cks2, Prpf4b, Atp6v1c1, Angel2, Abcb8, Smyd5, Sf3a2, Rpl6, Plekhj1, Phc3, Ctcf, Calu, Rrn3, Champ1, Txnl4a, Sephs1, Naa12, Esd,
Ylpm1, Scaf11, Mtmr2, Fubp1, Dnajb4, Degs1, Abl2, Zfp263, Zbtb39, Psma4, Ehmt2, AY074887, Ube2j1, Setx, Rnf217, Poldip3, Naxd, Klhl42, Fbf1, Ubxn2a, Tbcel, Rps17, Osbpl11, Nr2c2, Dlst,
Trim27, Trappc4, Sac3d1, Rps25, Rab5b, Mettl9, Kat5, Itsn1, Gnpat, D5Ertd579e, Cryzl1, Fsaf1, Zfp551, Trub1, Pus7, Ptpra, Dcaf10, Rad18, Dnajc11, Tmem106b, Rps13, Rab14, Psmc4, Lacc1, Gabpb1,
Faxc, Clpx, Ccdc122, Arf6, Nsmf, Nsd3, Slc71a2, Ift38, 1700037C18Rik, Oard1, Nfya, Rxra, Mex3a, Gid8, Adrm1, Xrn1, Lsm2, Pmpca, Nxf1, Entr1, Efr3a, Cnot3, Ccnb2, Brf1, Rps15a,
Myef2, Dusp11, 5730455P16Rik, Ykt6, Rnf187, Osbpl2, Gapvd1, Dpp8, Zmat5, Zfp358, Uqcr10, Ssr1, Afg2b, Ppp1r2, Ddx24, Arl6ip1, Cnot8, Celf1, Brd1, BC005537, Zranb2, Vbp1, Ttf2, Tpt1, Rab11fip5,
Hp1bp3, Atic, Anapc1, Rdx, Osgin2, Atxn2l, Ubr2, Rock1, Man1b1, Ctdsp1, Cpsf1, Atp2a2, Aff4, Vars1, D17H6S56E-5, Cop1, Bola3, Zcchc9, Vps26a, Tm9sf2, St7, Setd3, Serpini1, Pdcd10, Obsl1

Factor: Spin1 (spindlin 1)
